Organism: Homo sapiens
Source: ChEA3 tissue library, other lower GI
Content: genes co-expressed with the factor in samples of this tissue

Co-expressed genes (300):
AMBN, TARDBPP1, OR2T11, MARK2P5, TRBV5-4, PPP4R3C, TRIM43, MRGPRX1, SLC38A8, TRBV5-8, H2AC9P, WNT10A, SPOCK2, AC009237.17, AC009238.7, KRT6A, MYL7, IGFL1P1, KRT75, TRIM49D1, TRIM49, HOXC13, LRRN4, GJA8, MAGEC2,
CRIPTOP7, AC254944.1, IGFL1, FLG, CTD-2127O16.2, SOSTDC1, TRIM49C, MAGEC1, RP11-548K12.4, ABLIM1, LEUTX, CLDN16, RP11-554D14.4, RP11-432M8.17, PRAMEF2, SUMO2P1, SSX1, TRIM53AP, RP11-529A4.4, FOXR2, CTC-432M15.3, RP11-432M8.11, MRPL45P1, OR2T3, RP11-688H10.1,
CT47A7, RP11-1113L8.6, WFDC9, TRIM53BP, TRIM53CP, ACTN4, CTC-459F4.7, CDH6, RP1-253B10.1, RP4-789D17.4, TRIM51BP, TRBV7-4, TRBV5-7, MAGEA11, PRAMEF27, PRAMEF5, AC093698.4, RP11-807H22.6, SSX2, MAGEA12, EYA4, TAF9P3, PRAMEF34P, LONRF2P1, RP11-366M4.19,
RP11-554D14.3, UPK3B, RP11-322L17.1, OR13K1P, RP11-415I12.2, SIGLEC30P, AC009237.16, AC002075.3, SOD2P1, FAT2, H2BW1, MRPL49P2, DHFRP1, RP11-811I15.1, AC005758.1, ABCA4, BCRP9, RP11-321E2.8, AP000705.6, FKBP1AP2, OR2T2, PDSS1P2, RP4-775C13.3, MBD3L2, CARS1P2,
RP11-134E15.1, GTF3AP2, SBK2, RP11-447G11.1, HMGN1P17, PRAMEF12, GYG1P2, RP11-432M8.9, KLK5, UBTFL3, KRT80, GPR45, MTND2P23, PRDM13, RP11-698E18.1, RP11-548B3.3, CLDN1, FSCB, KRTAP19-7, PRPF19P1, RARRES2P8, RP11-478L17.1, SSU72L1, RP11-25D10.2, TRBV7-7,
ANKRD1, RP11-321E2.13, OR7E19P, OR5AW1P, MBD3L3, AC009238.8, SSU72L4, IFNL3P1, RP1-179P9.3, RP11-432M8.8, OR2T32P, SLC6A15, WFDC10A, OVOL3, CTB-161J7.2, GRIN2B, RP11-746M1.2, TRBV12-5, SNRPD2P2, PRAMEF8, AC104389.32, TRBV17, AC090774.2, CRLS1, SLC7A5,
RP11-69L16.6, YBX1, RP11-466C23.5, SELENOV, MAGEA3, RP11-321E2.10, OR2G6, TBX20, AC079741.2, SSU72L6, GAL3ST3, PDCL2, TENT5D, GNG5B, RP11-252I13.1, TRBV12-2, RP11-123C21.1, EPHA7, SLC48A1, EPCIP, TRBV7-8, SSX2B, ALPK2, OR51M1, RGS7,
WFDC13, RP11-560I19.2, BP-2171C21.5, RP11-50D9.4, RDH8, RP11-419C19.1, RP11-286B5.1, RP11-167P23.4, CTD-2535P7.2, PRAMEF4, RP11-1079J22.1, RP11-1324A7.2, RP11-476J6.1, RAB19, RP11-702C7.2, RP11-554D14.5, TEX36, RP11-12D5.3, RP11-9G10.1, UBTFL7, ENTREP2, RP11-547M24.1, AKAP8P1, NDUFB4P9, HIGD1AP15,
MBD3L4, RP4-663N10.2, CYCS, NKX2-4, ANKH, ZIC2, CTC-534B23.1, RP11-188I24.1, GRID2, ZNF619P1, RNASEH1P2, RP11-417N10.5, RP11-548K12.10, CPNE4, FGF18, RP11-735A19.2, OR51B8P, ZIC5, AC000362.1, CALHM4, RPL31P61, COL11A1, RP11-241F15.5, RP5-1158E12.2, LYPD6B,
RP11-536C10.26, CAPNS1, TRBV12-1, NOX3, AC006262.11, ZIC4, OR2W3, OR2T34, YWHAEP1, VIT, HMGN3P1, SCGB1C2, RP11-34H11.6, LSM12P1, KRT6B, RPSAP44, NUAK2, PRAMEF7, CDH2, NKX2-1, GPI, UQCRFS1, LGALS14, CES5AP1, ZIC1,
AC021876.4, OR10A3, RP5-862P8.2, OR11N1P, TRIM43B, RP11-680E19.2, TRIM48, LL0XNC01-138C3.2, PLK2, RP11-432M8.12, RP11-662I13.1, EPHA2, HMGA1P7, SPINT2, VN1R28P, ALDH3A1, PRAMEF14, RP11-731C17.1, ST13P14, RP1-186E20.1, RP5-862P8.3, MAGEA6, TPK1, PI3, RASSF8,
ATP6V1E1P1, RP11-198M15.1, DLX4, ECH1, PCDHGC4, ZNF488, PIGCP2, ZFP64P1, AC004006.2, ISL1, CPA4, CDK15, APLP1, C13orf42, SERPINB12, CTD-2311B13.10, ATP5F1B, CTD-2515C13.1, UQCRBP2, YPEL5P1, PPIAP14, PSMC1P4, RP11-927P21.6, RP11-592P9.3, RP11-561N12.2

Transcription factor: EMX1 (empty spiracles homeobox 1)
